myeloid dendritic cell activation involved in immune response
Rattus norvegicus, Gene Ontology annotations

The change in morphology and behavior of a myeloid dendritic cell resulting from exposure to a cytokine, chemokine, cellular ligand, or soluble factor, leading to the initiation or perpetuation of an immune response.

Identifier: GO:0002277
Parent terms: is a myeloid dendritic cell activation; is a myeloid cell activation involved in immune response
Aspect: biological process
Evidence codes: IEA electronic annotation; ISO sequence orthology

Genes annotated directly (3):
- Dock2 (dedicator of cytokinesis 2): involved in, IEA; ISO
- Pycard (PYD and CARD domain containing): involved in, IEA; ISO
- Slamf1 (signaling lymphocytic activation molecule family member 1): involved in, IEA; ISO
